Relations of Homo sapiens DLL1 in curated interaction databases, through Pathway Commons

DLL1 interacts with ADAM10 (HPRD) [PMID 12794186]; C2CD5 (BioGRID) [PMID 33961781]; CCN3 (HPRD) [PMID 12050162]; CNKSR3 (HPRD) [PMID 15509766]; DDR1 (BioGRID) [PMID 33961781]; DLK1 (HPRD) [PMID 12036964]; DPP9 (BioGRID) [PMID 33961781]; EBF2 (BioGRID) [PMID 33961781]; EPN1 (BioGRID) [PMID 22658936]; FIBP (BioGRID) [PMID 33961781]; GNPAT (BioGRID) [PMID 33961781]; HEATR5A (BioGRID) [PMID 33961781]; KIF7 (BioGRID) [PMID 33961781]; MAGI1 (BIND) [PMID 15509766]; MAGI2 (HPRD) [PMID 14529612]; MFNG (HPRD) [PMID 12036964]; MIB1 (BioGRID) [PMID 21985982, 27510968]; MKRN2 (BioGRID) [PMID 32460013]; NCK1 (BioGRID) [PMID 33961781]; NOTCH1 (BioGRID/HPRD) [PMID 11006133, 18676613]; NOTCH2 (BioGRID/HPRD) [PMID 9244302, 10934472, 10958687, 11346656]; NOTCH3 (BioGRID/HPRD) [PMID 11006133, 12482954, 17143535]; POFUT1 (HPRD) [PMID 12036964]; POU6F2 (BioGRID) [PMID 33961781]; PSEN1 (HPRD) [PMID 12794186].
DLL1 interacts with PTPRF (BioGRID) [PMID 33961781]; PTPRS (BioGRID) [PMID 33961781]; SYNJ2BP (IntAct) [PMID 24025447]; THAP11 (BioGRID) [PMID 33961781]; TMEM94 (BioGRID) [PMID 33961781]; TNIP2 (BioGRID) [PMID 27609421]; TOP3B (BioGRID) [PMID 35748872]; TXLNG (BioGRID) [PMID 33961781].
DLL1 is in a complex with APH1A (CORUM) [PMID 12794186]; CDH2 (CORUM) [PMID 15908431]; CTNNB1 (CORUM) [PMID 15908431]; NCSTN (CORUM) [PMID 12794186]; NOTCH2 (CORUM) [PMID 9244302]; PSEN1 (CORUM) [PMID 12794186]; PSENEN (CORUM) [PMID 12794186].